Set: MSci, NZ, All, 2+ Samples, >Median QUAL
Species: Homo sapiens
Database: Enrichr library Enrichr Users Contributed Lists 2020
Set type: gene lists contributed by users
Resource: https://maayanlab.cloud/Enrichr

Genes (49):
EPB41L2, PHF23, AMFR, PKM, CARM1, GMDS, MARK2, ERGIC2, PPWD1, DPM1, SMARCC2, XPO1, PGD, POLR3H, IDUA, ABHD12, SOX9, DPP3, FASN, SHISA5, EXOSC10, LCMT1, CTR9, G6PD, HDAC1,
DSP, GOT1, DDX6, AKT1, PHYH, DDX52, CYP3A5, SMARCA4, AOC1, PMM2, SMIM8, KDM6A, PMVK, TP53, PPIG, ATP6V0A2, ISYNA1, PUF60, HUWE1, COA6, DDX41, PPP2R1A, CASP7, KRAS
